Set: PMC10243915-uxad037 Suppl Supplementary Table S1B-Table s3b.pdf-402-TERF1 TERF1
Species: Homo sapiens
Database: Enrichr library Rummagene transcription factors
Study: PMC10243915
Set type: gene sets mined from supplementary tables of open-access papers
Resource: https://rummagene.com/

Genes (38):
- A1BG (alpha-1-B glycoprotein)
- AANAT (aralkylamine N-acetyltransferase)
- ABHD15 (abhydrolase domain containing 15)
- ARL1 (ARF like GTPase 1)
- BCL2L15 (BCL2 like 15)
- CCL19 (C-C motif chemokine ligand 19)
- CD209 (CD209 molecule)
- COX7A1 (cytochrome c oxidase subunit 7A1)
- CPB1 (carboxypeptidase B1)
- CSH1 (chorionic somatomammotropin hormone 1)
- CSH2 (chorionic somatomammotropin hormone 2)
- CSHL1 (chorionic somatomammotropin hormone like 1)
- ECI1 (enoyl-CoA delta isomerase 1)
- GH1 (growth hormone 1)
- GH2 (growth hormone 2)
- KIAA0319 (KIAA0319)
- KNCN (kinocilin)
- LAGE3 (L antigen family member 3)
- MAST1 (microtubule associated serine/threonine kinase 1)
- MTG1 (mitochondrial ribosome associated GTPase 1)
- NOL4 (nucleolar protein 4)
- NR2E1 (nuclear receptor subfamily 2 group E member 1)
- RSPH4A (radial spoke head component 4A)
- RYR1 (ryanodine receptor 1)
- SPG7 (SPG7 matrix AAA peptidase subunit, paraplegin)
- SSX1 (SSX family member 1)
- SSX2 (SSX family member 2)
- SSX2B (SSX family member 2B)
- SSX3 (SSX family member 3)
- SSX4 (SSX family member 4)
- SSX4B (SSX family member 4B)
- SSX5 (SSX family member 5)
- SSX6P (SSX family member 6, pseudogene)
- SSX7 (SSX family member 7)
- SSX8P (SSX family member 8, pseudogene)
- SSX9P (SSX family member 9, pseudogene)
- TEX9 (testis expressed 9)
- YPEL2 (yippee like 2)
